Joubert syndrome 8
Danio rerio, Alliance of Genome Resources disease annotations

A Joubert syndrome that has material basis in mutation in the ARL13B gene on chromosome 3q11.1-q11.2.

Identifier: DOID:0111003
Synonyms: ARL13B-RELATED CONDITION; JBTS8
Parent terms: is a Joubert syndrome; is a Hereditary Eye Diseases
Evidence codes: IEA electronic annotation; TAS traceable author statement

Associated genes (1):
- arl13b (ARF like GTPase 13B): implicated via orthology, IEA based on ARL13B (Hsa) | implicated, TAS (hi459Tg) PMID:32812127
